Organism: Homo sapiens
Source: Enrichr library Orphanet Augmented 2021
Set type: genes associated with a disease
Resource: http://www.orphadata.org/

Genes (101):
YIPF5, CNIH1, EXT2, PRDX3, CNN3, LRP11, NBL1, PLRG1, COPB1, CHMP2B, CD59, ATP6V1D, MOCS2, DSTN, REXO2, GLCE, VPS35, PSMB5, TIMM23, PDZD11, TM9SF2, TMEM14C, SNX7, IMPACT, DDX1,
TM9SF3, RAB18, IFTAP, AP3S1, F3, NDFIP2, RTCB, PIGK, UAP1, PSMD10, ADH5, VPS26A, KDELR3, ANXA5, SPTLC1, PRDX1, ARF4, ANO10, SDHB, S100A16, MORF4L2, TMED10, KIAA1191, RAB2A, VAMP3,
OAT, PCYOX1, CTSL, ANKMY2, HIGD1A, PPIC, PSMB1, NUDT12, LAPTM4A, MMADHC, SDC4, NAA20, KDELR2, TSPAN3, SBDS, LAPTM4B, TWF1, PMP22, ERLEC1, SNX9, CALM2, PRNP, TMED7, PERP, PGRMC1,
NPTN, NARS1, CETN2, TBC1D23, SUCLA2, RAB1A, STRAP, TMEM171, GLO1, TMED2, ARPC1A, C5orf15, ARL1, PSMC2, PCMT1, GHITM, DHX32, CMAS, HIBADH, AVPI1, FAM3C, PSMD1, ZMPSTE24, GNG12, GOLGA5,
CALU

Gene list: Gyrate atrophy of choroid and retina ORPHA:414
